Organism: Drosophila melanogaster
Source: Alliance of Genome Resources disease annotations
Evidence codes: IEA electronic annotation

Associated genes (1):
- gukh (GUK-holder): implicated via orthology, IEA based on NHS (Hsa)

Disease: cataract 40
A cataract that has material basis in mutation in the NHS gene on chromosome Xp22.
Identifier: DOID:0110272
Synonyms: CATARACT 40 WITH OR WITHOUT MICROCORNEA; cataract 40, X-linked; Cataract, total congenital with posterior sutural opacities in Heterozygotes; CCT; congenital cataract with microcornea or slight microphthalmia; CTRCT40
Parent terms: is a X-linked monogenic disease; is a microphthalmia; is a cataract
